eosinophil homeostasis
Rattus norvegicus, Gene Ontology annotations

The process of regulating the proliferation and elimination of eosinophils such that the total number of eosinophils within a whole or part of an organism is stable over time in the absence of an outside stimulus.

Identifier: GO:1990959
Synonyms: eosinocyte homeostasis; eosinophilic granulocyte homeostasis; eosinophilic leucocyte homeostasis; eosinophilic leukocyte homeostasis
Parent terms: is a leukocyte homeostasis; is a myeloid cell homeostasis
Aspect: biological process
Evidence codes: IMP mutant phenotype; ISO sequence orthology

Genes annotated directly (3):
- Btk (Bruton tyrosine kinase): involved in, IMP PMID:32484067
- Mpl (MPL proto-oncogene, thrombopoietin receptor): involved in, IMP PMID:10606160
- Traf3ip2 (Traf3 interacting protein 2): involved in, ISO
